# GO0032792 negative regulation of creb transcription factor activity

Organism: Mus musculus
Source: miEAA, miRWalk GO mature

microRNAs (2):
- mmu-miR-19b-3p
- mmu-miR-301b-3p
